Organism: Homo sapiens
Source: Harmonizome dataset GO Molecular Function Annotations 2025
Set type: molecular function
Association: gene-molecular function associations from curated gene annotations
Measurement: association by literature curation

Genes (13):
TMEM63B, PIEZO1, TMEM150C, TMC5, TMC1, TMEM63A, TMC3, TMC6, TMC2, PIEZO2, TMC8, TMC4, TMC7

Set: mechanosensitive monoatomic ion channel activity
Link: http://amigo.geneontology.org/amigo/term/GO:0008381
